Compounds and their targets, Probes & Drugs
Organism: Homo sapiens

PD234855: REP (covalent; biochemical pActivity 5.4)
PD224493: REP (covalent; biochemical pActivity 5.42)
PD224499: REP (covalent; biochemical pActivity 5.44)
PD224505: REP (covalent; biochemical pActivity 5.49)
PD235293: REP (covalent; biochemical pActivity 5.49)
PD168674: REP (covalent; biochemical pActivity 5.52)
PD224491: REP (covalent; biochemical pActivity 5.52)
PD224501: REP (covalent; biochemical pActivity 5.52)
PD235362: REP (covalent; biochemical pActivity 5.55)
PD235279: REP (covalent; biochemical pActivity 5.58)
LY1: REP (covalent; biochemical pActivity 5.58); CTSL (biochemical pActivity 5.66); CTSB (cellular pActivity 5.06)
PD224497: REP (covalent; biochemical pActivity 5.61)
PD224513: REP (covalent; biochemical pActivity 5.61)
PD168722: REP (covalent; biochemical pActivity 5.62)
BOCEPREVIR: REP (covalent; biochemical pActivity 5.63)
PD224487: REP (covalent; biochemical pActivity 5.63)
PD168718: REP (covalent; biochemical pActivity 5.66)
PD224489: REP (covalent; biochemical pActivity 5.66)
PD224481: REP (covalent; biochemical pActivity 5.68)
PD224479: REP (covalent; biochemical pActivity 5.69)
PD224483: REP (covalent; biochemical pActivity 5.69)
PD194631: REP (covalent; biochemical pActivity 5.7)
PD235281: REP (covalent; biochemical pActivity 5.71)
PD224477: REP (covalent; biochemical pActivity 5.76)
PD235283: REP (covalent; biochemical pActivity 5.77)
PD235271: REP (covalent; biochemical pActivity 5.78)
PD224495: REP (covalent; biochemical pActivity 5.79)
PD235336: REP (covalent; biochemical pActivity 5.8)
PD234860: REP (covalent; biochemical pActivity 5.8); CTSL (biochemical pActivity 4.79)
PD168738: REP (covalent; biochemical pActivity 5.82)
PD224732: REP (covalent; biochemical pActivity 5.82)
PD224485: REP (covalent; biochemical pActivity 5.83)
PD168726: REP (covalent; biochemical pActivity 5.87)
PD168740: REP (covalent; biochemical pActivity 5.88)
PD139675: REP (covalent; biochemical pActivity 5.89)
PD168772: REP (covalent; biochemical pActivity 5.9)
PD234915: REP (covalent; biochemical pActivity 5.9)
PD235291: REP (covalent; biochemical pActivity 5.9)
PD168692: REP (covalent; biochemical pActivity 5.92)
PD235295: REP (covalent; biochemical pActivity 5.92)
